Organism: Homo sapiens
Source: ChEA3 tissue library, lung
Content: genes co-expressed with the factor in samples of this tissue

Co-expressed genes (300):
TJP3, SLC44A4, NSUN7, OVOL1, CDS1, EZR, CLDN4, ATF3, TSPAN1, BICDL2, C7orf57, SPAG6, DNAI1, CCDC78, ATP2C2, CFAP90, C11orf16, CIMAP3, ITPKC, KLF5, NCOA7, CIBAR2, ZMYND10, PLEKHS1, CYP2J2,
RIBC1, LRRC46, DNAI2, ZBBX, WDR38, LRRC23, C6orf118, GAS2L2, DRC1, SPATS1, CYP4X1, SCGB1A1, SCNN1G, CFAP52, SACK1E, DNALI1, STOML3, TEKT1, KNDC1, CFAP73, DCDC2B, PLEKHG7, RP11-467J12.4, CCNO, RSPH4A,
LDLRAD1, CCDC33, MARCHF10, SPEF1, LRRC71, CCDC17, SLPI, FANK1, ANKRD65, FOXJ1, TMC4, DCST2, MUC15, IFT140, CFAP70, P4HTM, CAPS, MS4A8, EPPIN-WFDC6, CAPSL, CNGA4, CCDC146, CFAP77, HSPD1P21, DRC3,
TPPP3, CFAP276, LLGL2, CYP2F1, EPS8L2, CYB561, RIPK4, SPAG17, ODAD4, USP43, OSCP1, CFAP91, VWA3B, RRAD, MAP3K19, TUBA4B, CFAP44, TTC21A, TEKT2, ANKRD66, CFAP65, CELSR1, SLC16A5, MAT1A, CIMIP1,
CLDN7, WFDC6, VWA3A, ARHGAP39, MAPK15, CIMIP2B, SERPINI2, WFDC2, USP54, GOLGA2P7, DRC4, CFAP58, JUN, CR392000.1, AK8, CXCL17, ATP12A, RSPH1, MAP6, CFAP43, ALOX15, CDHR3, SAXO2, EPS8L1, SPAG8,
PRR15, TSNAXIP1, ODAD3, FAM216B, C1orf87, AGR3, FOXA1, NEK11, MORN5, SPAG1, DNAJA4, HEXIM1, CDHR4, LRRC4, CIMAP1B, EFNA1, FABP6, GRAMD2B, SPATA18, CFAP119, WDR49, SDC4, CD164L2, OMG, LRRC18,
CCDC40, TMEM232, CFAP45, AKAP14, BEST4, UBXN10, SNTN, RBM47, CLDN3, TMEM231, SCNN1B, PLEKHA7, CFAP53, B4GALNT3, ERICH5, MISP, ERICH3, CABCOCO1, VWA7, NHSL3, GOLGA2P10, ZDHHC1, CFAP126, TSPAN3, CNKSR1,
PPP1R14C, DNAAF1, ST6GALNAC1, DNAI7, CFAP61, ODAD1, RHOB, MYO5C, SLC23A1, CAMSAP3, ARC, VSTM2L, CDC50B, STOX1, ICAM4, GPR162, BAIAP2L1, ODAD2, EPS8, COQ8B, BAIAP2, SPMIP6, PLXNB1, ERRFI1, TMPRSS2,
KLK11, DYDC2, ADGB, SAXO4, RAB36, CFAP57, RP5-1187M17.10, PPP1R16A, LRRIQ1, ZNF750, CCDC74B, FAAH, CFAP157, SGMS2, MDH1B, NHLRC4, APOBEC4, ALDH3B1, GPRC5C, TTC39A, PACRG, CCDC181, SOWAHB, CYP2A13, SYBU,
CRACDL, DLEC1, TSPAN19, TEX26, GSTA2, MUC20P1, SPACA4, CCDC191, LRRC10B, PIGA, TRIB1, GAREM1, RSPH10B, CFAP100, CCDC39, FAM8A4P, CFAP144, PIGQ, SH3RF1, DNAJB13, TMEM45B, LYPD2, TMEM190, KATNIP, DNAAF3,
KLHDC7A, NOXA1, ARFGEF3, BPIFB1, LRGUK, KCNK1, DYNLRB2, CRACR2B, SLC25A47P1, CCDC60, DNAI3, CFAP263, SLC19A2, RASSF7, DNAH5, DYNLT4, CFAP206, MST1R, SHROOM3, GARIN4, SCNN1A, SHANK2, PRSS8, DYNLT5, GSTA1,
MYO5B, ILDR1, ARHGEF16, STX19, RASD1, CSPG4P10, SLC22A23, EPB41L4B, ZC3H12A, NME5, PRR29, PRSS22, STK36, NEK10, BSPRY, ECT2L, DRC10, SGPP2, RP11-40A7.2, CLXN, C3orf52, LTO1P1, CGN, RFX2, CUEDC1

Transcription factor: ELF3 (E74 like ETS transcription factor 3)
